# graft vs host disease; leukemia

Organism: Homo sapiens
Source: Harmonizome dataset GAD Gene-Disease Associations
Set type: disease
Association: gene-disease associations curated from genetic association studies
Measurement: genetic association by data aggregation from genome-wide association and other genetic association studies

disease cluster belonging to disease group cancer (Genetic Association Database)

Genes (7):
KIR2DS2, HLA-C, TGFB1, HLA-B, KIR2DS5, TNFRSF1B, MTHFR
